# PD178040

Organism: Homo sapiens
Source: Probes & Drugs

Targets (5):
- F2 (coagulation factor II, thrombin): biochemical pActivity 5.37
- KLKB1 (kallikrein B1): biochemical pActivity 5.21
- CTRC (chymotrypsin C): biochemical pActivity 6.72
- PLAU (plasminogen activator, urokinase): biochemical pActivity 5.51
- ELANE (elastase, neutrophil expressed): biochemical pActivity 7.55
